# CD4+ T cell, Brain

Organism: Mus musculus
Source: CellMarker 2.0
Tissue: Brain
Condition: normal

Marker genes (2):
- Cd4 (CD4 antigen): experiment (PMID 34949812)
- Cd69 (CD69 antigen): experiment (PMID 31681285)

Cell Ontology: CL:0000624
Papers: Augmented Brain Infiltration and Activation of Leukocytes After Cerebral Ischemia in Type 2 Diabetic Mice. Frontiers in immunology 2019 (PMID 31681285) | Benchmarking atlas-level data integration in single-cell genomics. Nature methods 2021 (PMID 34949812)
